Organism: Mus musculus
Source: miEAA, GO Annotations indirect mature

microRNAs (7):
mmu-let-7i-5p, mmu-miR-142a-3p, mmu-miR-146a-5p, mmu-miR-181b-5p, mmu-miR-223-3p, mmu-miR-410-5p, mmu-miR-98-5p

microRNA set: glucagon secretion (GO:0070091)
